# PAX8 (paired box 8)

Organism: Homo sapiens
Source: ChEA3 tissue library, lymphatic
Content: genes co-expressed with the factor in samples of this tissue

Co-expressed genes (300):
LEMD1, MAL2, ALDH3B2, SLC34A2, ASRGL1, KLK8, RP11-303G3.9, CLDN3, SCGB2A1, LAPTM4B, MUC20, TMEM139, KRT23, PRKCI, OR7E28P, VTCN1, PCDHA11, MUC16, RP11-507K12.1, KCTD14, KLK13, MUC1, RP11-112L18.1, PRSS8, KCTD1,
KCNK15, GABRP, MSLN, MTCO1P12, EPHX3, SLC28A3, TANC2, PDZK1IP1, NUS1P2, SLC5A1, DNAJB13, FGFR2, CCDC33, CHST4, CXCL17, TNNI3, RP13-644M16.5, KLK10, TMPRSS4, DAPL1, CMYA5, GJB5, CSNK2A1, M1AP, RP11-8L18.2,
MEIS1, ATP6V1B1, CYP4A26P, KRT4, RHPN2, RP11-64D22.5, LY6D, KLK11, KLK7, CAPN5, SMIM22, LAMC2, MTND5P30, LRRTM1, ROS1, PPP1R1B, C19orf33, DLG5, UGT2B7, SCEL, MTCO2P12, FAM3D, ESRP1, ZNF629, DPEP3,
SPON1, WFDC2, KPNA6, SMPDL3B, BASP1P1, DNM1P51, ENPP7P5, ANOS1, TULP4, MTCO1P55, FAM181A, RP1-283E3.4, TMEM265, DSP, RP4-533D7.3, CALB1, GJB3, CDK16, CLDN10, PCDHA6, RP5-926E3.1, CTCFL, RHBDL2, PPP1R14C, IGFL1P1,
AC108938.5, ABO, CHEK2P3, H1-1, SCGB1A1, PDXDC1, CSNK1G1, CRABP2, C1QL4, ARHGEF5, KLF5, IFT70A, SPINT2, ABHD11, LCN2, MYOM3, TUBA1B, ARK2N, KLK6, MTND5P35, LRP2, POU2F3, SLC44A4, AHNAK2, AQP5,
ZBTB7C, RAB25, IQANK1, RP5-1065J22.4, CYP4F23P, EMP2, RHEX, SIX4, RP13-726E6.2, SLPI, BPHL, FUT4, AC007875.2, FOLR1, MALL, LMO7, IGKV1-12, BBOF1, NBPF1, GAN, CTTNBP2NL, GRB7, PIGR, MYO5B, WEE2,
PDPR, PRIMA1, ANTXRL, SPDYE2B, APOL1, CSPG4P11, RP11-126O22.6, KRT19, LINC00680, OR7E89P, SDHAP1, LRRC37A6P, CERS6, ADGRF1, HOXB3, OR2A4, RP13-644M16.1, FGF11, NLRP2, SRD5A3, SAMD12, RP11-15H20.8, MECOM, RNASE11, PARGP1,
THUMPD3, RP3-454G6.2, RP11-71H17.1, PKP4, PRIM2, PI3, RP11-303G3.6, R3HDM2, CAPN13, ITGB6, SLCO3A1, AC092835.2, UBE2Q2P11, CCDC179, BEND7, TRIM26BP, RP11-508N22.9, FGFBP1, CTD-2313N18.7, ENPP7P1, BPIFB1, S100A2, BPIFA1, RP11-885B4.2, PGBD4P3,
RP11-216M21.1, CDIPTOSP, CH17-478G19.2, MIPEPP3, EPS8L1, DEFB109B, BMS1, SH3RF2, RP11-192I24.1, AC007228.8, PCDHGC4, HMGB3P20, RIPK4, LRRC77P, RP11-123K3.4, FAM238A, CTD-2547E10.6, OR2W1, PGAM2, WASHC2FP, RP11-17M15.4, RP11-141C7.2, OR7E14P, CFAP99, RP11-69A21.2,
RP11-206L10.8, LMLN, FOXK2, ALG1L2, SLC71A3P, RP1-172N19.1, AC068279.3, CD99P1, IFT70B, CEP164P1, HSPA14, VPS11, RP1-302G2.5, ZNF512, PRSS37, SMIM2, PLEKHS1, BICD1, LIAT1, RP11-402G3.5, MTND5P27, LINC01347, TMEM41A, AC131097.4, TTC36,
PARG, EIF4ENIF1, SPDYE18, ZRANB1, TSSK1B, FIGNL2, GCNT1P3, RP11-73B2.6, RP11-141C7.5, ANOS2P, TDH, KIF13B, ZBTB45P1, AC005779.2, RP11-128B16.5, NLRP3P1, RP3-465N24.5, RIOX1, STK35, CLIC6, KNOP1, DNAAF4, TRPC5OS, RP11-248C1.3, LGALS17A,
BMS1P2, ADAM6, OVOL1, RP11-392E22.5, CIMIP1, ELF3, OR7E126P, FAM236A, HSFY2, IDSP1, KIZ, HCG22, NBDY, H2BC1, WASHC2EP, GS1-259H13.13, BMS1P7, MRPL46, NBPF5P, DEFT1P2, SSUH2, ZNF337, RP11-249L12.1, RPL23AP53, LRRK1
